# Bilateral single transverse palmar creases

Organism: Homo sapiens
Source: Human Phenotype Ontology gene annotations

The distal and proximal transverse palmar creases are merged into a single transverse palmar crease on both hands.

Genes with this phenotype in their diseases (75):
- TNNI2 (troponin I2, fast skeletal type): Sheldon-Hall syndrome (ORPHA:1147, very frequent)
- PEX3 (peroxisomal biogenesis factor 3): Neonatal adrenoleukodystrophy (ORPHA:44, frequent)
- MAU2 (MAU2 sister chromatid cohesion factor): Cornelia de Lange syndrome (ORPHA:199, frequent)
- CHST3 (carbohydrate sulfotransferase 3): spondyloepiphyseal dysplasia with congenital joint dislocations (OMIM:143095)
- ROR2 (ROR family WNT receptor 2): Autosomal recessive Robinow syndrome (ORPHA:1507, occasional)
- TSEN15 (tRNA splicing endonuclease subunit 15): Pontocerebellar hypoplasia type 2 (ORPHA:2524, occasional)
- DPH2 (diphthamide biosynthesis 2): Craniofacial dysplasia-short stature-ectodermal anomalies-intellectual disability syndrome (ORPHA:459061, occasional)
- PEX2 (peroxisomal biogenesis factor 2): Neonatal adrenoleukodystrophy (ORPHA:44, frequent)
- SEPSECS (Sep (O-phosphoserine) tRNA:Sec (selenocysteine) tRNA synthase): Pontocerebellar hypoplasia type 2 (ORPHA:2524, occasional)
- PEX16 (peroxisomal biogenesis factor 16): Neonatal adrenoleukodystrophy (ORPHA:44, frequent)
- XPO1 (exportin 1): 2p15p16.1 microdeletion syndrome (ORPHA:261349, occasional)
- TNNT3 (troponin T3, fast skeletal type): Sheldon-Hall syndrome (ORPHA:1147, very frequent)
- SMOC1 (SPARC related modular calcium binding 1): Microphthalmia with limb anomalies (ORPHA:1106, frequent)
- PEX13 (peroxisomal biogenesis factor 13): Neonatal adrenoleukodystrophy (ORPHA:44, frequent)
- REL (REL proto-oncogene, NF-kB subunit): 2p15p16.1 microdeletion syndrome (ORPHA:261349, occasional)
- SMC1A (structural maintenance of chromosomes 1A): Cornelia de Lange syndrome (ORPHA:199, frequent)
- TRPS1 (transcriptional repressor GATA binding 1): Trichorhinophalangeal syndrome type 2 (ORPHA:502, occasional)
- NOG (noggin): Multiple synostoses syndrome (ORPHA:3237, frequent)
- PEX5 (peroxisomal biogenesis factor 5): Neonatal adrenoleukodystrophy (ORPHA:44, frequent)
- PEX12 (peroxisomal biogenesis factor 12): Neonatal adrenoleukodystrophy (ORPHA:44, frequent)
- NECTIN1 (nectin cell adhesion molecule 1): Cleft lip/palate-ectodermal dysplasia syndrome (ORPHA:3253, frequent)
- CKAP2L (cytoskeleton associated protein 2L): Filippi syndrome (ORPHA:3255, frequent)
- KAT6B (lysine acetyltransferase 6B): Blepharophimosis-intellectual disability syndrome, SBBYS type (ORPHA:3047, frequent)
- RFC4 (replication factor C subunit 4): Morimoto-Ryu-Malicdan neuromuscular syndrome (OMIM:621010, 1/1)
- PNPLA6 (patatin like domain 6, lysophospholipase): Laurence-Moon syndrome (ORPHA:2377, occasional)
- FGFR2 (fibroblast growth factor receptor 2): Saethre-Chotzen syndrome (ORPHA:794, frequent)
- GDF5 (growth differentiation factor 5): Fibular aplasia-complex brachydactyly syndrome (ORPHA:2639, very frequent); Acromesomelic dysplasia, Hunter-Thompson type (ORPHA:968, very frequent); Multiple synostoses syndrome (ORPHA:3237, frequent)
- RNU4ATAC (RNA, U4atac small nuclear): Roifman syndrome (ORPHA:353298, frequent); Microcephalic osteodysplastic primordial dwarfism types I and III (ORPHA:2636, very frequent)
- DMRT2 (doublesex and mab-3 related transcription factor 2): spondylocostal dysostosis 7 (OMIM:621523, 1/1)
- TAF4 (TATA-box binding protein associated factor 4): intellectual developmental disorder, autosomal dominant 73 (OMIM:620450, 1/1)
- PEX11B (peroxisomal biogenesis factor 11 beta): Neonatal adrenoleukodystrophy (ORPHA:44, frequent)
- TPM2 (tropomyosin 2): Sheldon-Hall syndrome (ORPHA:1147, very frequent)
- HYAL2 (hyaluronidase 2): Muggenthaler-Chowdhury-Chioza syndrome (OMIM:621063, 1/3)
- FGF9 (fibroblast growth factor 9): Multiple synostoses syndrome (ORPHA:3237, frequent)
- ESCO2 (establishment of sister chromatid cohesion N-acetyltransferase 2): Roberts syndrome (ORPHA:3103, occasional)
- HDAC8 (histone deacetylase 8): Cornelia de Lange syndrome (ORPHA:199, frequent)
- SMAD2 (SMAD family member 2): congenital heart defects, multiple types, 8, with or without heterotaxy (OMIM:619657, 1/4)
- CD96 (CD96 molecule): C syndrome (ORPHA:1308, frequent)
- PTPRF (protein tyrosine phosphatase receptor type F): breasts and/or nipples, aplasia or hypoplasia of, 2 (OMIM:616001, 1/3)
- BRD4 (bromodomain containing 4): Cornelia de Lange syndrome (ORPHA:199, frequent)
- GON4L (gon-4 like): Li-Takada-Miyake syndrome (OMIM:621212, 2/3)
- PPP2R3C (protein phosphatase 2 regulatory subunit B''gamma): XY type gonadal dysgenesis-associated anomalies syndrome (ORPHA:1770, very frequent)
- PEX6 (peroxisomal biogenesis factor 6): Neonatal adrenoleukodystrophy (ORPHA:44, frequent)
- TWIST1 (twist family bHLH transcription factor 1): Saethre-Chotzen syndrome (ORPHA:794, frequent)
- TSEN34 (tRNA splicing endonuclease subunit 34): Pontocerebellar hypoplasia type 2 (ORPHA:2524, occasional)
- CCBE1 (collagen and calcium binding EGF domains 1): Hennekam lymphangiectasia-lymphedema syndrome 1 (OMIM:235510)
- SPOUT1 (SPOUT domain containing methyltransferase 1): neurodevelopmental disorder with poor growth, seizures, and brain abnormalities (OMIM:621154, 1/1)
- HDAC4 (histone deacetylase 4): 2q37 microdeletion syndrome (ORPHA:1001, frequent)
- TBX4 (T-box transcription factor 4): 17q23.1q23.2 microdeletion syndrome (ORPHA:261279, occasional)
- SMC3 (structural maintenance of chromosomes 3): Cornelia de Lange syndrome (ORPHA:199, frequent)
- MYH3 (myosin heavy chain 3): Sheldon-Hall syndrome (ORPHA:1147, very frequent)
- NALCN (sodium leak channel, non-selective): Sheldon-Hall syndrome (ORPHA:1147, very frequent)
- FIG4 (FIG4 phosphoinositide 5-phosphatase): Yunis-Varon syndrome (OMIM:216340, 1/2)
- PEX1 (peroxisomal biogenesis factor 1): peroxisome biogenesis disorder 1A (Zellweger) (OMIM:214100, 1/1); Neonatal adrenoleukodystrophy (ORPHA:44, frequent)
- DPH1 (diphthamide biosynthesis 1): Craniofacial dysplasia-short stature-ectodermal anomalies-intellectual disability syndrome (ORPHA:459061, occasional)
- TELO2 (telomere maintenance 2): TELO2-related intellectual disability-neurodevelopmental disorder (ORPHA:488642, occasional)
- PEX14 (peroxisomal biogenesis factor 14): Neonatal adrenoleukodystrophy (ORPHA:44, frequent)
- PEX19 (peroxisomal biogenesis factor 19): Neonatal adrenoleukodystrophy (ORPHA:44, frequent)
- PEPD (peptidase D): Prolidase deficiency (ORPHA:742, frequent)
- RAD21 (RAD21 cohesin complex component): Cornelia de Lange syndrome (ORPHA:199, frequent); Trichorhinophalangeal syndrome type 2 (ORPHA:502, occasional)
- DIS3L2 (DIS3 like 3'-5' exoribonuclease 2): Perlman syndrome (ORPHA:2849, occasional)
- TOP2B (DNA topoisomerase II beta): B-cell immunodeficiency, distal limb anomalies, and urogenital malformations (OMIM:609296, 1/1)
- NIPBL (NIPBL cohesin loading factor): Cornelia de Lange syndrome (ORPHA:199, frequent)
- BMPR1B (bone morphogenetic protein receptor type 1B): Fibular aplasia-complex brachydactyly syndrome (ORPHA:2639, very frequent)
- NXN (nucleoredoxin): Autosomal recessive Robinow syndrome (ORPHA:1507, occasional)
- NUP188 (nucleoporin 188): sandestig-stefanova syndrome (OMIM:618804, 2/2)
- BCL11A (BCL11 transcription factor A): 2p15p16.1 microdeletion syndrome (ORPHA:261349, occasional)
- PEX26 (peroxisomal biogenesis factor 26): Neonatal adrenoleukodystrophy (ORPHA:44, frequent)
- PEX10 (peroxisomal biogenesis factor 10): Neonatal adrenoleukodystrophy (ORPHA:44, frequent)
- EXT1 (exostosin glycosyltransferase 1): Trichorhinophalangeal syndrome type 2 (ORPHA:502, occasional)
- GDF6 (growth differentiation factor 6): Multiple synostoses syndrome (ORPHA:3237, frequent)
- FGFR3 (fibroblast growth factor receptor 3): Saethre-Chotzen syndrome (ORPHA:794, frequent)
- CDK10 (cyclin dependent kinase 10): Al Kaissi syndrome (OMIM:617694, 1/9)
- TSEN2 (tRNA splicing endonuclease subunit 2): Pontocerebellar hypoplasia type 2 (ORPHA:2524, occasional)
- TSEN54 (tRNA splicing endonuclease subunit 54): Pontocerebellar hypoplasia type 2 (ORPHA:2524, occasional)

Identifier: HP:0007598
Parent terms: is a Single transverse palmar crease
